Organism: Homo sapiens
Source: Enrichr library Rare Diseases GeneRIF Gene Lists
Set type: genes associated with a disease
Resource: https://www.ncbi.nlm.nih.gov/gene/about-generif

Genes (16):
- C9orf72 (C9orf72-SMCR8 complex subunit)
- CCDC125 (coiled-coil domain containing 125)
- CDC42 (cell division cycle 42)
- CHMP2B (charged multivesicular body protein 2B)
- CNTNAP2 (contactin associated protein 2)
- FH (fumarate hydratase)
- HINT1 (histidine triad nucleotide binding protein 1)
- KCNA1 (potassium voltage-gated channel subfamily A member 1)
- NBN (nibrin)
- RAC1 (Rac family small GTPase 1)
- RBFOX3 (RNA binding fox-1 homolog 3)
- RHOA (ras homolog family member A)
- SCN5A (sodium voltage-gated channel alpha subunit 5)
- TP63 (tumor protein p63)
- TRB (T cell receptor beta locus)
- VCP (valosin containing protein)

Gene set: Isaac's syndrome
